# mitochondrion-mitochondrion outer membrane tether activity

Organism: Sus scrofa
Source: Gene Ontology annotations
Aspect: molecular function
Evidence codes: IEA electronic annotation

The binding activity of a molecule that brings together two mitochondrion membranes via membrane lipid binding or by interacting with a mitochondrial outer membrane protein, to establish or maintain the localization of the mitochondrion.

Genes annotated directly (2):
- NME3 (NME/NM23 nucleoside diphosphate kinase 3): enables, IEA
- NME4 (NME/NM23 nucleoside diphosphate kinase 4): enables, IEA

Identifier: GO:0160204
Parent terms: is a membrane-membrane adaptor activity
